# intracellular protein-containing complex

Organism: Sus scrofa
Source: Gene Ontology annotations
Aspect: cellular component
Further genes annotated only to more specific terms: 795
Evidence codes: IEA electronic annotation

A protein-containing complex located intracellularly.

Genes annotated directly: part of, IEA (7):
ASPSCR1, EEF1E1, VCP, STK11, VCPKMT, STRADA, POLR1D

Identifier: GO:0140535
Parent terms: is a protein-containing complex
Child terms with annotated genes: ubiquitin ligase complex (290); proteasome complex (50); cytosolic tRNA wobble base thiouridylase complex (2); fatty acid synthase complex (1); proteasome core complex (19); cAMP-dependent protein kinase complex (9); CAAX-protein geranylgeranyltransferase complex (2); calcium- and calmodulin-dependent protein kinase complex (2); calcineurin complex (3); protein kinase CK2 complex (2); aminoacyl-tRNA synthetase multienzyme complex (10); protein N-acetylglucosaminyltransferase complex (1); proteasome core complex, alpha-subunit complex (8); TRAPP complex (13); CCR4-NOT complex (11); CCR4-NOT core complex (4); beta-catenin destruction complex (9); RNA polymerase complex (93); glutamyl-tRNA(Gln) amidotransferase complex (3); BLOC complex (11); protein acetyltransferase complex (86); ubiquitin conjugating enzyme complex (4); mannosyltransferase complex (6); nucleotide-activated protein kinase complex (8); guanyl-nucleotide exchange factor complex (24); 4-aminobutyrate transaminase complex (1); ribonuclease H2 complex (3); CBM complex (3); Bcl3-Bcl10 complex (1); I-kappaB/NF-kappaB complex (3); elongator holoenzyme complex (6); BRCA2-MAGE-D1 complex (1); RNA cap binding complex (12); aryl hydrocarbon receptor complex (6); TOR complex (10); DNA polymerase complex (17); DBIRD complex (2); methionine adenosyltransferase complex (1); nonhomologous end joining complex (7); CRD-mediated mRNA stability complex (5); tRNA-splicing ligase complex (7); centralspindlin complex (1); cytosolic [4Fe-4S] assembly targeting complex (7); ciliary transition fiber (8); BORC complex (7); protein folding chaperone complex (40); centriolar subdistal appendage (6); endonuclease complex (43)
